# resistance to chemicals: decreased (nifedipine)

Organism: Saccharomyces cerevisiae S288C
Source: Saccharomyces Genome Database phenotype annotations

Genes whose perturbation gives this phenotype (5):
- AAD6 (pseudo): null, heterozygous diploid, systematic mutation set PMID:14718172
- PMC1 (calcium-transporting ATPase PMC1): null, heterozygous diploid, systematic mutation set PMID:14718172
- PPE1 (phosphoprotein phosphatase methylesterase 1): null, heterozygous diploid, systematic mutation set PMID:14718172
- PUT1 (proline dehydrogenase): null, heterozygous diploid, systematic mutation set PMID:14718172
- RCY1 (Rcy1p): null, large-scale survey PMID:10407277

Parent terms: is a resistance to chemicals: decreased
